Organism: Homo sapiens
Source: Harmonizome dataset GeneSigDB Published Gene Signatures
Set type: PubMedID
Association: gene-PubMedID associations by PubMedID of publication reporting gene signature
Measurement: association by data aggregation

Genes (15):
BUB3 CCND1 CCND2 CDC14B CDK6 CDKN1B CDKN1C GADD45A GADD45B HDAC8 MAD2L1 PCNA RB1 SMAD3 TGFB3

Set: 18322470-Table4
Study: PMID:18322470
Link: http://genesigdb.org/genesigdb/signaturedetail.jsp?signatureId=18322470-Table4
